Organism: Drosophila melanogaster
Source: FlyBase phenotype annotations (phenotypic class, or the anatomical structure affected)

Genes whose perturbation gives this phenotype (4):
- Fmr1 (Fragile X messenger ribonucleoprotein 1): Fmr1<Δ113M> PMID:12086643
- put (punt): put<Δ61> (somatic clone) PMID:16437159; put<135> (somatic clone, conditional ts) PMID:16437159
- Smox (Smad on X): Smox<1> (somatic clone) PMID:16437159
- babo (baboon): babo<9> (somatic clone) PMID:16437159

Phenotype: dorsal cluster neuron
